Transcription factor: ZNF583 (zinc finger protein 583)
Species: Homo sapiens
Database: TransmiR v3, ChIP-seq

Level 1: binding at a predicted promoter (7):
hsa-mir-10396a, hsa-mir-12136, hsa-mir-3648-2, hsa-mir-3978, hsa-mir-4773-2, hsa-mir-652, hsa-mir-6859-1

Level 2: binding at a promoter supported by high-throughput data (1):
- hsa-mir-6846
